Organism: Drosophila melanogaster
Source: FlyBase metabolic pathways

Members (5):
- Gmppa (GDP-mannose pyrophosphorylase A)
- Gmppb (GDP-mannose pyrophosphorylase B)
- Hex-A (Hexokinase A)
- Hex-C (Hexokinase C)
- Pmm2 (Phosphomannomutase type 2)

Pathway: Gdp-mannose biosynthesis from mannose (MANGPM)
Identifier: FBgg0002042
Parent terms: subgroup of Nucleotide-sugar biosynthesis (NTSUB)
